Organism: Homo sapiens
Source: Enrichr library Rummagene signatures
Set type: gene sets mined from supplementary tables of open-access papers
Resource: https://rummagene.com/

Labelled down (159):
ACE2 ADAMTS2 ADARB2 ADD1 ADI1 ADRA1B AFF2 AGER AHNAK AJAP1 AKR1C1 AKR1C2 AKR1C3 AKR1C4 ALCAM ALDH1L1 ALOX15B ANGPTL7 ANKS1A ATP1A1 AZGP1 BMX CALCOCO2 CAMP CASKIN2
CAV2 CBFA2T3 CCL15 CCL23 CD177 CDH19 CDH5 CDKN2D CDO1 CHPT1 CLN3 CNTN6 CPB2 CRTAC1 CSF2 CSNK2A1 CSNK2A3 CTH CTNNBIP1 CTNND2 CXADR CYP3A5 CYP4B1 DENND3 DOCK9
ECHDC3 EDNRB EFNB1 EMCN ENTREP2 F2RL3 FAH FAM107A FHOD1 FKBP5 FMO2 FMO5 FOLR2 FOLR3 FOXF1 FRY FZD5 FZD8 GGT1 GGT2P GGT3P GGTLC1 GGTLC2 GGTLC3 GPM6A
GPM6B GPX3 HIF3A HPCAL1 ID1 IL33R INPP5K KIAA0408 LGALSL LIMS2 LMTK1 LRRC36 MAP3K6 MCCC1 MME MMP25 MSMO1 MST1 MST1L MT1X MT2A MTARC2 NDRG4 NEBL NEDD4L
NEDD9 NES NISCH NOTCH4 NQO1 NTRK3 OLFML2A OPLAH PAQR5 PCDH12 PCSK2 PLA1A PLIN2 PLLP PODXL PON2 PPFIBP1 PPP2R5A PRELP PXMP4 REPS2 RNASE2 RNASE3 RRAS S100A14
S100A9 SAP30 SCD SCEL SCIN SEC14L4 SERPINA3 SIRT5 SLC19A3 SLC22A3 SLC25A5 SLC48A1 SLCO2A1 SLCO4C1 SMAD7 SPRING1 SPRYD7 SPTBN1 SRPX STARD3 STXBP6 SULT1B1 TCAP TCF21 TEK
TFPI TLR4 TMEM204 TMEM97 TTC39A VAMP5 VEGFA VGLL3 VIPR1

Set: PMC7659024-Supplemental Table 2.xlsx-Sheet1-GSE53845 Dn
Study: PMC7659024, GSE53845
